Organism: Homo sapiens
Source: miEAA, NPInter mature

microRNAs (25):
hsa-miR-128-3p hsa-miR-1285-3p hsa-miR-130a-3p hsa-miR-130b-3p hsa-miR-148a-3p hsa-miR-148b-3p hsa-miR-152-3p hsa-miR-204-5p hsa-miR-211-5p hsa-miR-216a-3p hsa-miR-301a-3p hsa-miR-301b-3p hsa-miR-33b-3p hsa-miR-342-3p hsa-miR-3666 hsa-miR-3681-3p hsa-miR-4252 hsa-miR-4295 hsa-miR-432-3p hsa-miR-454-3p hsa-miR-497-3p hsa-miR-515-3p hsa-miR-519e-3p hsa-miR-553 hsa-miR-612

microRNA set: ADCY2
